Organism: Caenorhabditis elegans
Source: Gene Ontology annotations
Aspect: molecular function
Evidence codes: IBA biological aspect of ancestor

Genes annotated directly (1):
- ndx-1 (Putative nudix hydrolase 1): enables, IBA

GO term: 8-oxo-GDP phosphatase activity
Catalysis of the reaction 8-oxo-GDP + H2O = 8-oxo-GMP + phosphate.
Identifier: GO:0044716
Parent terms: is a nucleoside diphosphate phosphatase activity
